Organism: Homo sapiens
Source: miEAA, GO Annotations indirect mature

microRNAs (42):
hsa-miR-1228-3p, hsa-miR-124-3p, hsa-miR-1273h-5p, hsa-miR-149-3p, hsa-miR-2276-5p, hsa-miR-30b-3p, hsa-miR-30c-1-3p, hsa-miR-30c-2-3p, hsa-miR-3122, hsa-miR-3183, hsa-miR-34b-3p, hsa-miR-3689a-3p, hsa-miR-3689b-3p, hsa-miR-3689c, hsa-miR-383-3p, hsa-miR-3913-5p, hsa-miR-4279, hsa-miR-450a-1-3p, hsa-miR-4659a-3p, hsa-miR-4659b-3p, hsa-miR-4723-3p, hsa-miR-4728-5p, hsa-miR-541-3p, hsa-miR-6089, hsa-miR-6134,
hsa-miR-642a-5p, hsa-miR-6513-5p, hsa-miR-654-5p, hsa-miR-6769b-3p, hsa-miR-6779-5p, hsa-miR-6780a-5p, hsa-miR-6785-5p, hsa-miR-6788-5p, hsa-miR-6799-5p, hsa-miR-6845-3p, hsa-miR-6875-3p, hsa-miR-6883-5p, hsa-miR-6892-3p, hsa-miR-7106-5p, hsa-miR-7110-3p, hsa-miR-7111-3p, hsa-miR-887-5p

microRNA set: carnitine catabolic process (GO:0042413)
